hereditary spastic paraplegia 28
Xenopus tropicalis, Alliance of Genome Resources disease annotations

A hereditary spastic paraplegia that has material basis in mutation in the DDHD1 gene on chromosome 14q22.

Identifier: DOID:0110779
Synonyms: autosomal recessive spastic paraplegia 28; autosomal recessive spastic paraplegia type 28; SPG28
Parent terms: is a autosomal recessive disease; is a hereditary spastic paraplegia
Evidence codes: IEA electronic annotation

Associated genes (3):
- ddhd1 (DDHD domain containing 1): implicated via orthology, IEA based on DDHD1 (Hsa), DDL1 (Sce)
- ddhd2 (DDHD domain containing 2): implicated via orthology, IEA based on DDL1 (Sce)
- sec23ip (SEC23 interacting protein): implicated via orthology, IEA based on DDL1 (Sce)
